GO term: cell-cell junction organization
Species: Rattus norvegicus
Database: Gene Ontology annotations
Description: A process that is carried out at the cellular level which results in the assembly, arrangement of constituent parts, or disassembly of a cell-cell junction. A cell-cell junction is a specialized region of connection between two cells.
Identifier: GO:0045216
Synonyms: cell-cell junction assembly and maintenance; cell-cell junction organisation; intercellular junction assembly and maintenance
Parent terms: is a cell junction organization
Child terms with annotated genes: desmosome organization (15); cell-cell junction assembly (109); adherens junction organization (53); cell-cell junction maintenance (26); tight junction organization (53); cell-cell junction disassembly (2)
Aspect: biological process
Evidence codes: IBA biological aspect of ancestor; IDA direct assay; IEA electronic annotation; ISO sequence orthology; ISS sequence or structural similarity

Genes annotated directly (16):
- Ajm1 (apical junction component 1 homolog): involved in, IEA
- Ceacam1 (CEA cell adhesion molecule 1): involved in, ISO
- Cldn7 (claudin 7): involved in, IBA
- Cxadr (CXADR cell adhesion molecule): acts upstream of or within, ISO | involved in, ISS
- Flna (filamin A): involved in, ISO
- Gja1 (gap junction protein, alpha 1): acts upstream of or within, ISO | involved in, IEA
- Hnf4a (hepatocyte nuclear factor 4, alpha): involved in, IDA PMID:12749857
- Lims1 (LIM zinc finger domain containing 1): acts upstream of or within, ISO | involved in, IBA; IEA
- Lims2 (LIM zinc finger domain containing 2): acts upstream of or within, ISO | involved in, IEA
- Pkhd1 (PKHD1 ciliary IPT domain containing fibrocystin/polyductin): acts upstream of positive effect, ISO
- Prkci (protein kinase C, iota): involved in, IEA; ISO
- Smad3 (SMAD family member 3): involved in, IEA; ISO
- Tgfb1 (transforming growth factor, beta 1): involved in, ISS; IEA; ISO
- Tgfb2 (transforming growth factor, beta 2): involved in, ISS; ISO
- Tgfb3 (transforming growth factor, beta 3): involved in, ISS; ISO
- Tjp1 (tight junction protein 1): involved in, IBA; ISO

Genes annotated directly: acts upstream of or within, ISO (14):
Bhlha15 Ccm2 Cd2ap Cldn1 Cldn6 Cldn9 Heg1 Marveld2 Marveld3 Nf2 Ocln Rac1 Tmigd1 Xirp2

Further genes annotated to more specific terms (140):
- Pkp2 (plakophilin 2)
- Arl2 (ARF like GTPase 2)
- Nphs1 (NPHS1 adhesion molecule, nephrin)
- Slc39a9 (solute carrier family 39, member 9)
- Zfp703 (zinc finger protein 703)
- Cdh22 (cadherin 22)
- Patj (PATJ, crumbs cell polarity complex component)
- Nr1h4 (nuclear receptor subfamily 1, group H, member 4)
- Cdh24 (cadherin 24)
- Cdh15 (cadherin 15)
- Gja5 (gap junction protein, alpha 5)
- Pdcd6ip (programmed cell death 6 interacting protein)
- Mpdz (multiple PDZ domain crumbs cell polarity complex component)
- Lsr (lipolysis stimulated lipoprotein receptor)
- Cdh20 (cadherin 20)
- Specc1l (sperm antigen with calponin homology and coiled-coil domains 1-like)
- Pkn2 (protein kinase N2)
- Cdh10 (cadherin 10)
- Cdh11 (cadherin 11)
- Fkrp (fukutin related protein)
- Ugt8 (UDP glycosyltransferase 8)
- Dsc1 (desmocollin 1)
- Inava (innate immunity activator)
- Srf (serum response factor)
- Cldn5 (claudin 5)
- Csk (C-terminal Src kinase)
- Lin7b (lin-7 cell polarity scaffold B)
- Ctnnb1 (catenin beta 1)
- Ext1 (exostosin glycosyltransferase 1)
- Ptpro (protein tyrosine phosphatase, receptor type, O)
- Pkp4 (plakophilin 4)
- Pmp22 (peripheral myelin protein 22)
- Gnpat (glyceronephosphate O-acyltransferase)
- Efnb2 (ephrin B2)
- Plekha7 (pleckstrin homology domain containing A7)
- Crb3 (crumbs cell polarity complex component 3)
- Abi2 (abl-interactor 2)
- Jup (junction plakoglobin)
- Fermt2 (FERM domain containing kindlin 2)
- Dlg1 (discs large MAGUK scaffold protein 1)
- Tbcd (tubulin folding cofactor D)
- Perp (p53 apoptosis effector related to PMP22)
- Ect2 (epithelial cell transforming 2)
- Epb41l3 (erythrocyte membrane protein band 4.1-like 3)
- Pecam1 (platelet and endothelial cell adhesion molecule 1)
- Dsg3 (desmoglein 3)
- Fbf1 (Fas binding factor 1)
- Frmpd2 (FERM and PDZ domain containing 2)
- Mpp7 (MAGUK p55 scaffold protein 7)
- Actb (actin, beta)
- Cdh7 (cadherin 7)
- Gjd3 (gap junction protein, delta 3)
- Nectin1 (nectin cell adhesion molecule 1)
- Mtss1 (MTSS I-BAR domain containing 1)
- Actg1 (actin, gamma 1)
- Epha4 (Eph receptor A4)
- Gjb2 (gap junction protein, beta 2)
- Pard6a (par-6 family cell polarity regulator alpha)
- Ramp2 (receptor activity modifying protein 2)
- Kifc3 (kinesin family member C3)
- Grhl2 (grainyhead-like transcription factor 2)
- Vcl (vinculin)
- Adam10 (ADAM metallopeptidase domain 10)
- Svep1 (sushi, von Willebrand factor type A, EGF and pentraxin domain containing 1)
- Afdn (afadin, adherens junction formation factor)
- Cdh12 (cadherin 12)
- Cdh6 (cadherin 6)
- Trpv4 (transient receptor potential cation channel, subfamily V, member 4)
- F2r (coagulation factor II (thrombin) receptor)
- Pard3 (par-3 family cell polarity regulator)
- Rhoc (ras homolog family member C)
- Src (SRC proto-oncogene, non-receptor tyrosine kinase)
- Grhl1 (grainyhead-like transcription factor 1)
- Pof1b (POF1B, actin binding protein)
- Cdh1 (cadherin 1)
- Cldn3 (claudin 3)
- Gjc1 (gap junction protein, gamma 1)
- Ank2 (ankyrin 2)
- Csf1r (colony stimulating factor 1 receptor)
- Cd177 (CD177 molecule)
- Ctnna1 (catenin alpha 1)
- Pak2 (p21 (RAC1) activated kinase 2)
- Snai2 (snail family transcriptional repressor 2)
- Numbl (NUMB-like, endocytic adaptor protein)
- Cdh9 (cadherin 9)
- Cdh17 (cadherin 17)
- Smad7 (SMAD family member 7)
- Prkca (protein kinase C, alpha)
- Kprp (keratinocyte proline-rich protein)
- Gjb6 (gap junction protein, beta 6)
- Cdh2 (cadherin 2)
- Lypd10l1 (Ly6/PLAUR domain containing 10 like 1)
- Cdc42 (cell division cycle 42)
- Rab13 (RAB13, member RAS oncogene family)
- Cldn18 (claudin 18)
- Esam (endothelial cell adhesion molecule)
- Pkp1 (plakophilin 1)
- Cdh5 (cadherin 5)
- Slc32a1 (solute carrier family 32 member 1)
- Cd9 (CD9 molecule)
- Wdr1 (WD repeat domain 1)
- Ephb2 (Eph receptor B2)
- Cldn23 (claudin 23)
- Actn4 (actinin alpha 4)
- Actg1l1 (actin, gamma 1 like 1)
- Pkp3 (plakophilin 3)
- Shroom2 (shroom family member 2)
- Dlg5 (discs large MAGUK scaffold protein 5)
- Dsp (desmoplakin)
- Rhoa (ras homolog family member A)
- Clmp (CXADR like cell adhesion molecule)
- Dsg2 (desmoglein 2)
- Plec (plectin)
- Kirrel1 (kirre like nephrin family adhesion molecule 1)
- Camsap3 (calmodulin regulated spectrin-associated protein family, member 3)
- Fer (FER tyrosine kinase)
- F2rl1 (F2R like trypsin receptor 1)
- Cdh8 (cadherin 8)
- Mpz (myelin protein zero)
- Micall2 (MICAL-like 2)
- Jam3 (junctional adhesion molecule 3)
- Mtdh (metadherin)
- Cntnap1 (contactin associated protein 1)
- Cldn19 (claudin 19)
- Cgn (cingulin)
- Cldn11 (claudin 11)
- Fscn1 (fascin actin-bundling protein 1)
- Cdh13 (cadherin 13)
- Hdac7 (histone deacetylase 7)
- Nfasc (neurofascin)
- Flcn (folliculin)
- Wnt11 (Wnt family member 11)
- Whrn (whirlin)
- Itgb1 (integrin subunit beta 1)
- Numb (NUMB, endocytic adaptor protein)
- Hipk1 (homeodomain interacting protein kinase 1)
- Flot1 (flotillin 1)
- Prtn3 (proteinase 3)
- Cdh18 (cadherin 18)
- Ildr1 (immunoglobulin-like domain containing receptor 1)
